# GTPBP4

Organism: Homo sapiens
Source: miEAA, NPInter mature

microRNAs (7):
hsa-miR-877-3p, hsa-miR-3120-3p, hsa-miR-494-3p, hsa-miR-1236-3p, hsa-miR-548s, hsa-miR-1251-5p, hsa-miR-16-1-3p
